lethal congenital contracture syndrome 8
Xenopus tropicalis, Alliance of Genome Resources disease annotations

A lethal congenital contracture syndrome characterized by congenital distal joint contractures, reduced fetal movements, and severe motor paralysis leading to death early in the neonatal period that has material basis in homozygous or compound heterozygous mutation in the ADCY6 gene on chromosome 12q13.

Identifier: DOID:0061264
Synonyms: ADCY6-RELATED CONDITION; LCCS8
Parent terms: is a lethal congenital contracture syndrome
Evidence codes: IEA electronic annotation

Associated genes (1):
- adcy6 (adenylate cyclase 6): implicated via orthology, IEA based on ADCY6 (Hsa)
